# KLF17 (KLF transcription factor 17)

Organism: Homo sapiens
Source: ChEA3 tissue library, endocrine glands
Content: genes co-expressed with the factor in samples of this tissue

Co-expressed genes (300):
RP11-50D9.1 RPL21P119 RBM46 APOOP5 MEIOB RP11-67P15.1 WHR1B EZHIP RP11-726G23.12 STRA8 CTD-2132H18.5 TRIM60P13 KRT18P46 SEPTIN10P1 OTX2 RP1-321E8.5 NUCKS1P1 TLK2P1 RP11-292B8.2 ST13P2 AC005255.5 OR2R1P CCL3L1 SLC25A14P1 TEX14
ATF4P3 KRT16P3 ZSCAN5B KRT18P25 AK4P6 TPTE2P3 ST13P18 KRT18P16 GCKR KRT18P65 CLPS AC092718.1 KRT18P38 KRT18P55 ZSCAN4 RP11-458F8.3 PSMC1P11 FABP5P11 ZNF723 THAP8 KHDC3L CCL3 XAGE5 RP11-346D6.4 RP11-123C21.2
ACY3 GAPDHP32 CYCSP45 HMGB1P21 RPL17P44 FRG1GP CCDC121 RPL21P10 GRIN3B THAP11 MXRA5Y MTND5P13 RP11-1396O13.2 ANP32BP1 IRX5 LGALS14 AC073900.4 MTND4P6 RPL31P61 SEC11B AC138645.2 AC016712.2 SMARCAL1 ZC2HC1B SPINK2
ATP6V0A4 CLDN18 SIM2 NDE1P2 SPANXN1 CEP63 CDHR2 CTNNA2 BIK LARS2 DNAJB5P1 DAZL ENO1P1 PSMA8 OSBPL5 RP11-188I24.1 ZNF735 TEX11 DAW1 PAGR1 MAGEH1 MANEAL NUDT18 CLEC14A RGR
TAF12 ABHD10 UTF1 KLHL32 CTH PKD2L2 DNAH12 NOP16 RPL12P13 RPL34P1 NECAB1 YPEL1 SPDL1 REC8 ADGRD2 RP11-312J18.5 FAM193A S100PBP RP11-365F18.3 RP11-254G11.1 B3GAT2 MTND4P13 COX7A2L RP11-77H9.1 NDST4
UPF3B NFATC2IP OR6K1P RP11-350G24.2 IL1RAPL1 RNF168 RPL23AP15 SPATA3 ZMYND10 TCEAL5 SLC18B1 GRB14 RPS24P8 ITPRIPL1 SLC19A4P SHLD2P3 AC006116.27 BLOC1S1 MUC21 CEP19 PDCD4 SNAP91 WASH7P DENND10P1 FUT6
RHEBL1 RPL7AP64 NKAIN3 FFAR1 OR13I1P ANKRD18CP RP11-543P15.1 HNF4A RP11-566K19.12 DPPA3 TUBB8 RP11-151F5.2 VN1R1 FCRL1 PLEKHD1 SHLD2P1 RP1-273G13.1 C19orf38 ZP1 GPAT2 VSX2 SPATA4 IGSF5 SEMA4F RP11-617J18.1
CARD10 LMOD3 EXOC1 BTBD7P1 ERVFRD-1 ZNF439 BUB3P1 STK31 ST8SIA1 CTD-2651B20.5 TADA2A FOXF1 SV2C DRC12 GRIP1 AL365202.1 FDX1P1 RNF113B SEPTIN12 GPR21 USP49 EHMT2 RP11-1016B18.1 AC091493.1 UBTFL11
USP9YP3 ANKRD30BP2 MOGAT3 CCL3L3 P2RX3 CEP164 ESRRB RP5-1056L3.3 FAM120C LRRC4C CNTN5 VRK3 GPR35 PLD5 OOEP AC073055.2 BUB1B RP3-403A15.1 TPH1 MYO3B SLC2A4 STK33P1 RP11-44M6.3 SCGB2A2 TMEM17
APOOL ANKRD19P BMPR1B SLC7A3 NCALD MORN3 KLRK1 GPR83 CPEB3 KCNH6 MACC1 AC005086.2 GDPGP1 SLC52A1 AC007325.1 DDX43 LIN28A SCYL3 UBE2N HOXC6 H2BC1 STMP1 TCL1B PLEKHA8P1 LENG9
WIPF3 USP8 PPARA NLRP14 ZNG1E HMGB1P5 KCND1 RP1-34L19.1 CYP2C19 CIMIP2A SLC35B4 UTP14A CDX1 KCNJ2 CLVS1 ACADM MYADML FZD7 ARHGAP42P5 PLEKHS1 AKAP5 ATP8B3 MAFF CACNA1D DNAH3
TCL1A MARCHF8 AC026271.5 SPATA1 GS1-393G12.13 AK9 ZBED3 PCDHGB6 AC079834.1 SPRR2F AIPL1 PDLIM2 EEF1A1P31 AGPAT5 DDO HMGN1P14 DYDC1 SLC25A33 RP11-324H7.1 DEPDC4 ART4 CACFD1 ZNF302 RP11-680E19.1 METTL15
